Organism: Mus musculus
Source: singleCellBase
Tissue: Spleen

Markers, PMID 31751331 (5):
Cd68, C1qa, Ccl6, C1qb, Cd14

Cell type: Antigen-presenting cells (APC), Spleen
Papers: Single-cell transcriptomics of the naked mole-rat reveals unexpected features of mammalian immunity
